Organism: Homo sapiens
Source: Orphanet rare diseases and associated genes

Associated genes (1):
- BRAF (B-Raf proto-oncogene, serine/threonine kinase): disease-causing somatic mutation(s), PMID:22996177

Disease: Single-system multifocal Langerhans cell histiocytosis
Identifier: ORPHA:687738
Parent terms: is a Langerhans cell histiocytosis
